# phosphatidylinositol N-acetylglucosaminyltransferase activity

Organism: Homo sapiens
Source: Gene Ontology annotations
Aspect: molecular function
Evidence codes: IBA biological aspect of ancestor; IDA direct assay; IEA electronic annotation; TAS traceable author statement

Catalysis of the reaction: UDP-N-acetyl-D-glucosamine + phosphatidylinositol = UDP + N-acetyl-D-glucosaminylphosphatidylinositol.

Genes annotated directly (4):
- PIGQ (phosphatidylinositol glycan anchor biosynthesis class Q): contributes to, IEA
- PIGP (phosphatidylinositol glycan anchor biosynthesis class P): contributes to, IDA PMID:10944123 | enables, IEA
- PIGA (phosphatidylinositol glycan anchor biosynthesis class A): enables, TAS PMID:16162815; IEA; IBA
- PIGY (phosphatidylinositol glycan anchor biosynthesis class Y): contributes to, IDA PMID:16162815

Complexes and other annotated entities (1):
- Glycosylphosphatidylinositol-N-acetylglucosaminyltransferase complex: enables, IDA PMID:16162815

Identifier: GO:0017176
Parent terms: is a acetylglucosaminyltransferase activity
